Set: SERPINB1
Species: Homo sapiens
Database: Enrichr library BioPlex 2017
Set type: proteins that physically interact with the named protein or belong to its complex
Resource: http://bioplex.hms.harvard.edu/

Genes (11):
NFYA DDX19B TBC1D22B CDK15 UQCRH GTF2B IQCF1 SOX2 FSD1 TAS2R41 ZIC1
